Organism: Sus scrofa
Source: Gene Ontology annotations
Aspect: molecular function
Evidence codes: IBA biological aspect of ancestor; IEA electronic annotation; ISS sequence or structural similarity

Genes annotated directly (4):
- GPR15LG (G protein-coupled receptor 15 ligand): enables, ISS; IEA
- CCL3L1: enables, IEA; ISS; IBA
- LOC110260932 (uncharacterized LOC110260932): enables, IBA
- CKLF: enables, IBA; IEA

Genes annotated directly: enables, IEA (18):
CXCL2, CCL21, CCL11, A0A8W4F6C3, CXCL11, CXCL14, CXCL9, CX3CL1, CCL17, A0A286ZQ00, CCL20, CCL1, CCL24, CXCL10, LOC100516039, A0A287BFR1, LOC100525396, CCL28

Genes annotated directly: enables, IEA; IBA (19):
- PPBP (pro-platelet basic protein)
- CCL22
- CCL8
- CCL26
- LOC100520680 (platelet factor 4)
- CXCL13
- CCL4
- CXCL8
- CCL25
- AMCF-II (alveolar macrophage-derived chemotactic factor-II)
- CCL2
- CCL5
- CCL14
- CCL16
- XCL1
- CXCL12
- CCL27
- CXCL16
- CCL19

GO term: chemokine activity
The function of a family of small chemotactic cytokines; their name is derived from their ability to induce directed chemotaxis in nearby responsive cells. All chemokines possess a number of conserved cysteine residues involved in intramolecular disulfide bond formation. Some chemokines are considered pro-inflammatory and can be induced during an immune response to recruit cells of the immune system to a site of infection, while others are considered homeostatic and are involved in controlling the migration of cells during normal processes of tissue maintenance or development. Chemokines are found in all vertebrates, some viruses and some bacteria.
Identifier: GO:0008009
Parent terms: is a cytokine activity; is a chemokine receptor binding
